Disease: dentinogenesis imperfecta
Species: Xenopus tropicalis
Database: Alliance of Genome Resources disease annotations
Description: A tooth disease characterized by discolored, opalescent teeth that has material basis in mutation in the DSPP gene on chromosome 4q22.
Identifier: DOID:4154
Synonyms: capdepont teeth; Dentinogenesis Imperfecta 1; Dentinogenesis Imperfecta, Shields Type 2; Dentinogenesis Imperfecta, Shields Type Ii; DENTINOGENESIS IMPERFECTA TYPE 2; Dentinogenesis Imperfecta without Osteogenesis Imperfecta
Parent terms: is a autosomal dominant disease; is a tooth disease; is a Tooth Abnormalities
Child terms with annotated genes: osteogenesis imperfecta type 1 (1)
Evidence codes: IEA electronic annotation

Associated genes (1):
- col1a1 (collagen, type I, alpha 1): implicated via orthology, IEA based on COL1A1 (Hsa)
